Organism: Mus musculus
Source: CellMarker 2.0
Tissue: Stomach
Condition: Gastrointestinal stromal tumor

Marker genes (2):
- Itgax (integrin alpha X): experiment (PMID 31000683)
- MHC II: experiment (PMID 31000683)

Cell type: Dendritic cell, Stomach, Gastrointestinal stromal tumor
Cell Ontology: CL:0000451
Papers: Oncogenic kinase inhibition limits Batf3-dependent dendritic cell development and antitumor immunity. The Journal of experimental medicine 2019 (PMID 31000683)
